Set: 15790779-Table1
Species: Homo sapiens
Database: Harmonizome dataset GeneSigDB Published Gene Signatures
Study: PMID:15790779
Link: http://genesigdb.org/genesigdb/signaturedetail.jsp?signatureId=15790779-Table1
Set type: PubMedID
Association: gene-PubMedID associations by PubMedID of publication reporting gene signature
Measurement: association by data aggregation

Genes (45):
BNIP3, CAVIN3, CCN1, CCN2, COL1A1, COL1A2, COL3A1, COL4A1, COL4A2, COL6A2, COL6A3, COXFA4L2, CRYAB, CTHRC1, EFEMP2, FAM114A1, FAP, FHL2, FST, GAS6, GDF15, HAPLN1, HTRA1, IGFBP6, IGFBP7,
KDELR3, LIMA1, LOX, LOXL1, LUM, MXRA8, NDN, NNMT, NREP, NT5DC2, PDLIM4, POSTN, PYCR1, S100A16, SERPINE1, SERPINH1, TAGLN, THY1, TPM1, WNT5B
